Organism: Xenopus laevis
Source: Alliance of Genome Resources disease annotations
Evidence codes: IEA electronic annotation

Associated genes (2):
- c1qbp.S (complement component 1, q subcomponent binding protein S homeolog): implicated via orthology, IEA based on C1QBP (Hsa)
- c1qbp.L (complement component 1, q subcomponent binding protein L homeolog): implicated via orthology, IEA based on C1QBP (Hsa)

Disease: combined oxidative phosphorylation deficiency 33
A combined oxidative phosphorylation deficiency that has material basis in homozygous or compound heterozygous mutation in the C1QBP gene on chromosome 17p13.2.
Identifier: DOID:0111495
Synonyms: C1QBP-related condition; COXPD33
Parent terms: is a autosomal recessive disease; is a combined oxidative phosphorylation deficiency
